Disease: Conjunctival Diseases
Species: Homo sapiens
Database: DisGeNET, all sources
UMLS: C0009759
Class: Disease or Syndrome

Score 0.3 or more (1):
DAPK1

Score below 0.1, mostly text-mined (5):
- IFNG (interferon gamma)
- IL4 (interleukin 4)
- IL16 (interleukin 16)
- PTPRC (protein tyrosine phosphatase receptor type C)
- CCL24 (C-C motif chemokine ligand 24)
